Organism: Homo sapiens
Source: ChEA3 tissue library, adipose
Content: genes co-expressed with the factor in samples of this tissue

Co-expressed genes (300):
MARK4, ZFP64, ENTREP3, APC2, PAK4, SCAMP4, CTB-50L17.10, MLLT1, SAMD4B, TRIM11, EPN1, C19orf47, FKRP, MEN1, LLGL1, DLG5, QPCTL, PLXNA3, CACNB3, NCOR2, SPATA2, RAI1, ZNF628, SMG9, SLC38A7,
ZNF213, AP3D1, SMARCA4, TCF3, SOX12, PLOD3, RAVER1, ZNF282, CUX1, PIP5K1C, HCFC1, ELAVL1, ATG9A, EIF4G1, FBLIM1, BICRA, PEDS1, ANKRD11, MEIS3, LRP10, SLC22A17, P3H4, PPP1R37, GTF2F1, LRWD1,
PPP5C, CCNK, KLHL26, TICAM1, TGFB1I1, DAPK3, ADAMTS7, P3H1, PRKCSH, ORAI2, TM9SF4, APBA3, GBF1, PPP6R1, RRBP1, MAGED1, MGAT4B, RPAP1, SLC9A1, B3GNT9, MBOAT7, PLCD3, SCYL1, ZNF526, SPATS2,
FHL3, SH3GL1, CCDC102A, SPATS2L, GPSM1, MTSS2, DBN1, TAF6, INPPL1, ABCB9, ZFPM1, PDLIM4, ST3GAL2, GRIN3B, CBX4, GATAD2A, NRSN2, EVI5L, BCAR1, CELSR3, ZNF579, RABEP2, INTS1, TM9SF1, SMPD1,
GTF3C1, KRABD3, MGRN1, PLXNB2, TECPR2, CACNG7, NFKBIB, PCNX3, MRC2, PIK3R2, HSD17B1, GRIN2D, ANKRD52, SLC67A1, ERCC2, CREB3L1, NECTIN2, GLG1, FZR1, LIMK1, NCDN, ZSWIM4, ARHGAP39, CANT1, HCN2,
GLI2, HAGHL, ASB6, FBXL18, SYDE1, BCL9, UBE2J2, SNAPC4, ERBB2, NDOR1, BRPF3, ABCF1, CNOT3, CHERP, TSPYL3, CHPF, CPLANE2, POLR3D, PPP1R3F, NACC2, TRIM28, SEC16A, SRM, KIF3C, GPR156,
CAD, PTK7, SGTA, PDLIM7, ZNF48, CERCAM, SLC12A8, METTL22, PANX2, NACC1, SPRN, ATP13A1, ABL1, CLSTN1, PSPN, ABCC1, DKK3, NSMF, ARHGAP23, CHPF2, ANKS3, C11orf24, AP2A1, CLCN2, ZDHHC24,
CARM1, ACOT7, RNF216, USP11, SCARF2, NELFA, PYCR1, HSD11B1L, TMEM198, KLHL17, IRAK1, PUSL1, DDA1, PLOD1, FKBP10, EMILIN1, CNN2, PRRC2A, CSNK1G2, PIP5K1A, RABL6, GGN, ELK1, ZNF408, RTN2,
DAGLB, TP53, LSM14B, EMC10, CHID1, ZMYM3, PTBP1, ADAT3, RFX1, UBA1, IFT140, TRIM46, DAG1, MLST8, GPC1, AGPAT1, PELP1, MEGF8, GLIS2, P3H3, CCDC157, MAP2K2, AGRN, P4HB, KATNB1,
HM13, C19orf44, MRTFA, ACTN1, DMWD, SLC39A4, ZNF843, CPT1C, POLR1G, ABTB2, GPR137, EPS15L1, SREBF2, FAM234A, COL1A1, SPINDOC, SERPINH1, SLC1A5, TNRC18, CKAP4, REEP4, GMEB2, GAREM2, NAT14, CLIP2,
PRAF2, MMP14, FAM222B, QSOX1, VARS1, SLC35A2, PROSER3, RFT1, PPP1R10, SERINC2, KHSRP, LRRC73, KDM4B, ARHGEF18, SAP130, GANAB, SLC41A1, IGF2BP2, ZC3H18, SSH1, FBRS, BAIAP2, SCAF1, MORN4, SPRED3,
CRMP1, AP1M1, DPH1, MAP2K5, PRR12, SPATC1L, FOXK2, AJM1, RP13-608F4.5, CCDC8, RHBDD3, PRELID3A, GPR173, ZNF618, B4GALNT4, ESS2, ZNF598, NKIRAS2, MORN1, CD276, CUL7, COL5A1, POFUT2, MYPOP, CHST14

Transcription factor: GTF2IRD1 (GTF2I repeat domain containing 1)
